# purine nucleotide binding

Organism: Candida tropicalis MYA-3404
Source: Gene Ontology annotations
Aspect: molecular function
Further genes annotated only to more specific terms: 547
Evidence codes: IEA electronic annotation

Binding to a purine nucleotide, a compound consisting of a purine nucleoside esterified with (ortho)phosphate.

Genes annotated directly (1):
- PCK1 (phosphoenolpyruvate carboxykinase): enables, IEA

Identifier: GO:0017076
Parent terms: is a nucleotide binding
Child terms with annotated genes: guanyl nucleotide binding (79); adenyl nucleotide binding (469); purine ribonucleotide binding (503)
